Organism: Homo sapiens
Source: DSigDB
Evidence: ChEMBL activity

Targets (10):
- MPI (mannose phosphate isomerase): IC50 3550.0 nM
- POLB (DNA polymerase beta): Potency 11220.2 nM
- MAPT (microtubule associated protein tau): Potency 10000.0 nM; Potency 3162.3 nM
- MCL1 (MCL1 apoptosis regulator, BCL2 family member): IC50 54000.0 nM
- BAZ2B (bromodomain adjacent to zinc finger domain 2B): Potency 4466.8 nM; Potency 1778.3 nM
- L3MBTL1 (L3MBTL histone methyl-lysine binding protein 1): Potency 2818.4 nM
- KDM4A (lysine demethylase 4A): Potency 1412.5 nM
- EHMT2 (euchromatic histone lysine methyltransferase 2): Potency 7943.3 nM; Potency 2511.9 nM
- BLM (BLM RecQ like helicase): Potency 14125.4 nM
- RECQL (RecQ like helicase): Potency 1584.9 nM; Potency 10000.0 nM

Compound: 3H-Xanthen-3-one, 2,6,7-trihydroxy-9-methyl-
